# GOBP_NEGATIVE_REGULATION_OF_CHEMOTAXIS

Organism: Homo sapiens
Source: MSigDB 2026.2.Hs, GO biological process

negative regulation of chemotaxis

Members (42):
- AIF1 (allograft inflammatory factor 1)
- ANGPT2 (angiopoietin 2)
- C5 (complement C5)
- C5AR2 (complement C5a receptor 2)
- CCL2 (C-C motif chemokine ligand 2)
- CCN3 (cellular communication network factor 3)
- CORO1B (coronin 1B)
- CXCL13 (C-X-C motif chemokine ligand 13)
- DDT (D-dopachrome tautomerase)
- DPP4 (dipeptidyl peptidase 4)
- DUSP1 (dual specificity phosphatase 1)
- DUSP3 (dual specificity phosphatase 3)
- ELANE (elastase, neutrophil expressed)
- GREM1 (gremlin 1, DAN family BMP antagonist)
- GSTP1 (glutathione S-transferase pi 1)
- HRG (histidine rich glycoprotein)
- KLRC4-KLRK1 (KLRC4-KLRK1 readthrough)
- KLRK1 (killer cell lectin like receptor K1)
- MICOS10-NBL1 (MICOS10-NBL1 readthrough)
- MIF (macrophage migration inhibitory factor)
- MIR149 (microRNA 149)
- MIR15A (microRNA 15a)
- MIR16-1 (microRNA 16-1)
- MIR223 (microRNA 223)
- MIR34A (microRNA 34a)
- MIR424 (microRNA 424)
- NBL1 (NBL1, DAN family BMP antagonist)
- NOTCH1 (notch receptor 1)
- PADI2 (peptidyl arginine deiminase 2)
- PTPN2 (protein tyrosine phosphatase non-receptor type 2)
- PTPRO (protein tyrosine phosphatase receptor type O)
- RIN3 (Ras and Rab interactor 3)
- ROBO1 (roundabout guidance receptor 1)
- ROBO2 (roundabout guidance receptor 2)
- ROBO3 (roundabout guidance receptor 3)
- SEMA5A (semaphorin 5A)
- SLAMF8 (SLAM family member 8)
- SLIT1 (slit guidance ligand 1)
- SLIT2 (slit guidance ligand 2)
- STAP1 (signal transducing adaptor family member 1)
- THBS1 (thrombospondin 1)
- TNFAIP6 (TNF alpha induced protein 6)

Exact source: GO:0050922
